Organism: Homo sapiens
Source: Gene Ontology annotations
Aspect: biological process
Evidence codes: IDA direct assay; IEA electronic annotation; TAS traceable author statement

Genes annotated directly (2):
- DNA2 (DNA replication helicase/nuclease 2): involved in, TAS; IEA
- UPF1 (UPF1 RNA helicase and ATPase): involved in, IDA PMID:21829167

Genes annotated directly: involved in, TAS (4):
WRN BLM LIG1 FEN1

Further genes annotated to more specific terms (2):
PCNA, RTEL1

GO term: telomere maintenance via semi-conservative replication
The process in which telomeric DNA is synthesized semi-conservatively by the conventional replication machinery and telomeric accessory factors as part of cell cycle DNA replication.
Identifier: GO:0032201
Parent terms: is a telomere maintenance; is a cell cycle process; part of nuclear DNA replication
Child terms with annotated genes: mitotic telomere maintenance via semi-conservative replication (3)
